Organism: Pseudomonas aeruginosa PAO1
Source: Gene Ontology annotations
Aspect: molecular function
Evidence codes: IBA biological aspect of ancestor; IEA electronic annotation

Genes annotated directly (2):
- ubiE (ubiquinone/menaquinone biosynthesis methyltransferase): enables, IEA; IBA
- PA4178 (hypothetical protein): enables, IBA

GO term: 2-methoxy-6-polyprenyl-1,4-benzoquinol methyltransferase activity
Catalysis of the reaction: a 2-methoxy-6-all-trans-polyprenyl-1,4-benzoquinol + S-adenosyl-L-methionine = a 6-methoxy-3-methyl-2-all-trans-polyprenyl-1,4-benzoquinol + S-adenosyl-L-homocysteine + H+.
Identifier: GO:0008425
Synonyms: 2-polyprenyl-6-methoxy-1,4-benzoquinone methylase activity; 2-polyprenyl-6-methoxy-1,4-benzoquinone methyltransferase activity; coenzyme Q biosynthesis methyltransferase activity; coenzyme Q biosynthetic process methyltransferase activity
Parent terms: is a C-methyltransferase activity
